Organism: Mus musculus
Source: MSigDB 2026.2.Mm, GO biological process

Members (8):
Apod, Ddr1, Efemp2, Pcsk5, Plau, Prkcz, Serpine1, Vtn

Gene set: GOBP_SMOOTH_MUSCLE_CELL_MATRIX_ADHESION
smooth muscle cell-matrix adhesion
Exact source: GO:0061302
